GO term: lipid hydroperoxide transport
Species: Mus musculus
Database: Gene Ontology annotations
Description: The directed movement of a lipid hydroperoxide into, out of or within a cell, or between cells, by means of some agent such as a transporter or pore.
Identifier: GO:1901373
Parent terms: is a lipid transport
Aspect: biological process
Evidence codes: IEA electronic annotation; IMP mutant phenotype; ISO sequence orthology

Genes annotated directly (2):
- Scp2 (sterol carrier protein 2, liver): involved in, IEA; ISO
- Ucp3 (uncoupling protein 3 (mitochondrial, proton carrier)): involved in, IMP PMID:20363757
